exocrine pancreas development
Sus scrofa, Gene Ontology annotations

The process whose specific outcome is the progression of the exocrine pancreas over time, from its formation to the mature structure. The exocrine pancreas produces and store zymogens of digestive enzymes, such as chymotrypsinogen and trypsinogen in the acinar cells.

Identifier: GO:0031017
Parent terms: is a gland development; part of pancreas development; part of exocrine system development; part of digestive system development
Aspect: biological process
Evidence codes: IEA electronic annotation

Genes annotated directly (1):
- PTF1A (pancreas associated transcription factor 1a): involved in, IEA
